# cellular response to triacyl bacterial lipopeptide (GO:0071727)

Organism: Rattus norvegicus
Source: miEAA, GO Annotations indirect mature

microRNAs (2):
rno-miR-144-3p rno-miR-344b-1-3p
